Set: taht
Species: Homo sapiens
Database: Harmonizome dataset GeneRIF Biological Term Annotations
Set type: biological term
Association: gene-biological term associations from literature-supported statements describing functions of genes
Measurement: association by literature curation

Genes (64):
ACTB, AGER, APOE, APP, ATG5, BCL2, BDNF, BGLAP, BRCA2, BTLA, BZW1, CBFA2T3, CD19, CD34, CD40LG, CRP, CSPG4, CTH, ECE1, ECE2, GALK1, GATA1, GNLY, HBA2, HLA-B,
LRP1, MACC1, MAPK1, MAPK8, MDGA2, MDM2, MMEL1, MMP3, MMP9, NGF, NR1H2, NR1H3, NTRK1, NXPH1, OCM, PATJ, PLAT, PLG, PRKAA1, PRPS1L1, RAB14, RAB30, RAB43, RAC1, RAD51,
RECQL5, RELN, RLN2, RPA3, SLC6A4, SMN1, SQSTM1, TNFRSF10B, TOMM40, TP53, TTR, VEGFA, XBP1, YAP1
